Transcription factor: MEIS1 (Meis homeobox 1)
Species: Homo sapiens
Database: ChEA3 tissue library, upper GI
Content: genes co-expressed with the factor in samples of this tissue

Co-expressed genes (300):
PCDHB18P ZNF704 MYEF2 HOXB3 RP11-351O1.3 RPL21P47 AKR1B1P7 DAP3P1 CHRFAM7A CXXC4 CDH9 RP11-530A18.1 RP11-1212A22.7 TIA1 PIRT KCNH1 NONOP2 CSNK1A1L PCDHA14 CCDC171 MEST CLIP3 PEG3 TUSC1 NXNL1
RP11-289K10.1 AC110926.4 TLX3 RP11-124G5.1 GRIK2 H3-3A GPRASP2 THUMPD2 DYNC1I2 CLASP2 TMTC4 ANK2 DCHS2 SYT1 FMN2 ZEB2 NSD3 PCDHA12 GPC3 RNF150 PAG1 CDH11 TRIM26BP PSIP1 TRPC3
SNRPN LUC7L3 RPS27P25 PPM1E ZC2HC1A SEPTIN11 FBN2 ATRNL1 PTBP2 DCTN6 MTRNR2L12 HECTD2 CASC3 PCDH18 NDUFS4 RPL17P49 GPC6 AP000721.4 HMGB1P28 MAK TEX10 CAMK1G PHF14 SVOP NFU1P2
ZNF827 MARCKSL1 PTH2R RARS2 MRPS17P1 KMT2A FGD5P1 RPL38 VCAN PPP1R3E COL16A1 RP11-317G22.2 SNRPCP8 RTN3 ASCL1 INHBE OXR1 DUTP8 ZFP82 FREM1 H2BC27P TTC3 TMSB10 FGF13 NMD3P1
RP11-200A13.2 DPYSL2 NREP APPBP2 COL14A1 MARCKS GABPA ARMCX3 NCAM1 PTPRD CASD1 ADD3 SNAP25 RP3-514P16.1 DDAH2 RBM39 ZFHX4 CENPC ZFPL1 THSD7A B3GALT2 LRRC17 PLEKHG2 NOL4L MARCHF11
NPPA RPL35AP35 TMEM81 TUBA1A HDAC2 RPL24 CLEC4M LSAMP C19orf47 NFIB DCX RP1-179P9.3 ARSD SSBP3 ADAMTS7P4 NOL4 SRP14 SSX5 PCDH7 ANKRD29 RPL36 TLE1P1 MLLT11 STEAP1B PSMA2P3
MATR3 RP11-1415C14.3 ELAVL3 RPS25 NDUFB6 SMTNL2 CHRM2 CADM2 RBM33 VSTM2L PABPC1L2A DISP3 SKIDA1 NFIA AC018755.16 MAP7D3 TBCK C1QTNF3 KCNIP4 MED14 CTD-3035D6.1 COL5A1 APC2 TMTC2 TUT4
ZNF428 COX20 HTRA3 MRPL22 C1orf21 DLX2 GUCY1B1 ATP2B3 RPS26P54 ANKRD36B FBP1 TCEAL5 ARRDC3 GPM6B TMEM59L SARM1 ANOS1 ADGRB3 ASPDH DLG2 TAS2R18P RP11-298C3.2 RP11-722G7.1 PIANP MESP1
FNBP1L FAXC SLC35A5 SHISA3 AKAP12 ZNF84 BEX3 TWIST2 RAMP1 CDK19 COLEC12 PEX1 EID1 SCG2 CACNA2D1 BNC2 RP11-54O7.10 PTN AC011380.8 RPL23AP23 KIDINS220 UCHL1 EEF1A1P15 GLMN PTPN4
RP11-175B9.3 MRPS6 RPL27 AGXT CEP57 RP11-242C24.2 ATCAY RPAIN AMIGO3 ACAA2 DDX52 CDH8 RPS16 ROR2 LRRN2 TBC1D30 ZNF300 FSTL1 ZNF771 TMSB15B BAAT RP11-349N19.2 SEPTIN6 CEP89 BARX1
SPATA31G1 RPS3P6 SLC10A4 FAT4 KMT2E TUBB2B AC018738.2 KBTBD7 CCDC82 CEP170 SIAH1 AC010733.5 TET1 RSL24D1 RBFOX2 ELN NKTR PEG10 RPL36AP51 BEX4 RP11-463O9.1 ST6GALNAC3 ARL4D SDC2 YIPF5
COPG2 CELF5 COXFA4 MATCAP1 VCAM1 SPRYD7 RPL22P22 SYT11 MFAP2 DLGAP2 RP11-701I24.1 DLC1 RFTN2 TBC1D9 ARL3 PES1P2 TSHZ2 EIF3F RP11-490K7.4 PHOX2B RPL11 GFRA2 CACNB3 ARL6 HMSD
